Organism: Sus scrofa
Source: Gene Ontology annotations
Aspect: biological process
Evidence codes: IBA biological aspect of ancestor; IEA electronic annotation

Genes annotated directly (3):
- DSCAM (DS cell adhesion molecule): involved in, IBA; IEA
- NRP1 (neuropilin 1): involved in, IEA
- VEGFA (vascular endothelial growth factor A): involved in, IEA

GO term: positive regulation of axon extension involved in axon guidance
Any process that activates, maintains or increases the frequency, rate or extent of axon extension involved in axon guidance.
Identifier: GO:0048842
Synonyms: up regulation of axon extension involved in axon guidance; up-regulation of axon extension involved in axon guidance; upregulation of axon extension involved in axon guidance
Parent terms: is a positive regulation of axon extension; is a regulation of axon extension involved in axon guidance; is a positive regulation of chemotaxis
Regulates: positively regulates axon extension involved in axon guidance
